galactosylxylosylprotein 3-beta-galactosyltransferase activity
Drosophila melanogaster, Gene Ontology annotations

Catalysis of the reaction: 4-beta-D-galactosyl-O-beta-D-xylosylprotein + UDP-galactose = 3-beta-D-galactosyl-4-beta-D-galactosyl-O-beta-D-xylosylprotein + UDP.

Identifier: GO:0047220
Parent terms: is a UDP-galactosyltransferase activity; is a catalytic activity, acting on a glycoprotein
Aspect: molecular function
Evidence codes: IBA biological aspect of ancestor; IDA direct assay

Genes annotated directly (1):
- beta3GalTII (beta-1,3-Galactosyltransferase II): enables, IDA PMID:18165227; IBA
